# abnormality of the mouth

Organism: Homo sapiens
Source: Harmonizome dataset HPO Gene-Disease Associations
Set type: phenotype
Association: gene-phenotype associations by mapping disease genes to disease phenotypes
Measurement: association by data aggregation

An abnormality of the mouth. (Human Phenotype Ontology, HP_0000153)

Genes (1076):
A2ML1, ABCA12, ABCA5, ABCC6, ABCC8, ABCC9, ABCD3, ABHD5, ACP5, ACSL4, ACTA1, ACTB, ACTG1, ACTG2, ACVR1, ACVRL1, ADAMTS10, ADAMTS2, ADAMTSL2, ADGRV1, ADNP, ADSL, AGA, AGL, AGPAT2,
AGRN, AHCY, AHI1, AIP, AIRE, AKT1, AKT3, ALDH18A1, ALDH3A2, ALG1, ALG3, ALMS1, ALOX12B, ALPL, ALS2, ALX1, ALX3, ALX4, AMELX, AMELY, AMER1, AMMECR1, ANK1, ANKH, ANKRD11,
ANKRD55, ANO5, ANOS1, ANTXR1, ANTXR2, AP1S2, AP3B1, AP4B1, AP4E1, AP4M1, AP4S1, APC, AR, ARHGAP31, ARID1A, ARID1B, ARL13B, ARL6, ARSB, ARVCF, ARX, ASAH1, ASCL1, ASPH, ASXL1,
ATIC, ATP10A, ATP1A3, ATP2A2, ATP2C1, ATP6V0A2, ATP7A, ATP7B, ATR, ATRIP, ATRX, AVP, AXIN2, B3GALNT2, B3GALT6, B3GAT3, B3GLCT, B3GNT1, B4GALT7, B9D1, B9D2, BANF1, BAZ1B, BBS1, BBS10,
BBS12, BBS2, BBS4, BBS5, BBS7, BBS9, BCOR, BCR, BDNF, BIN1, BLM, BLNK, BMP1, BMP2, BMP4, BMPER, BPNT2, BRAF, BRCA2, BRIP1, BSCL2, BUB1, BUB1B, BUB3, C12orf57,
C2CD3, C4A, CA2, CAMTA1, CANT1, CARD14, CARD9, CASK, CAT, CAV1, CBL, CBS, CC2D2A, CCBE1, CCDC22, CCDC8, CCN2, CCND2, CCNQ, CCR6, CD247, CD40LG, CD79A, CD79B, CD96,
CDC6, CDH1, CDH23, CDH3, CDKL5, CDKN1C, CDT1, CEP152, CEP290, CEP41, CEP57, CFL2, CHD7, CHL1, CHN1, CHRM3, CHRNA1, CHRNB1, CHRND, CHRNE, CHRNG, CHST14, CHST3, CHSY1, CHUK,
CIB2, CILK1, CITED2, CLCF1, CLCN7, CLDN1, CLEC7A, CLIP2, CLP1, CNNM4, CNTN1, CNTN4, COG1, COG6, COL11A1, COL11A2, COL17A1, COL1A1, COL1A2, COL2A1, COL3A1, COL4A1, COL5A1, COL5A2, COL6A1,
COL6A2, COL6A3, COL7A1, COLEC11, COMT, COX4I2, COX7B, CPAP, CPLANE1, CPT2, CRBN, CREBBP, CRKL, CRLF1, CRPPA, CRTAP, CSPP1, CTC1, CTCF, CTDP1, CTLA4, CTNNB1, CTNND2, CTSC, CTSK,
CUL4B, CUL7, CYBA, CYBB, CYFIP1, CYP1B1, CYP24A1, CYP27B1, CYP4F22, DBH, DCAF17, DCHS1, DCLRE1C, DDHD2, DDR2, DDX11, DDX59, DEAF1, DHCR24, DHCR7, DHODH, DIS3L2, DKC1, DLAT, DLG3,
DLL3, DLX3, DMPK, DNMT3B, DOCK7, DOK7, DPM1, DPM2, DPP6, DSE, DSG4, DSP, DSPP, DST, DUOX2, DUOXA2, DUSP6, DYNC2H1, DYNC2I1, DYNC2I2, EARS2, EBP, ECM1, EDA, EDA2R,
EDAR, EDARADD, EDN1, EDN3, EFEMP2, EFNB1, EFTUD2, EHMT1, EIF2AK3, EIF4A3, ELANE, ELN, ELP1, EMG1, ENAM, ENG, EP300, EPG5, EPHX1, ERCC1, ERCC2, ERCC4, ERCC5, ERCC6, ERCC8,
ERF, ERLIN2, ESCO2, EVC, EVC2, EXT1, EXT2, EYA1, EZH2, F10, F2, FAM111A, FAM20A, FAM20C, FANCA, FANCB, FANCC, FANCD2, FANCE, FANCF, FANCG, FANCI, FANCL, FANCM, FAS,
FAT4, FBN1, FBN2, FBXL4, FERMT1, FEZF1, FGA, FGB, FGD1, FGF10, FGF17, FGF20, FGF23, FGF3, FGF8, FGFR1, FGFR2, FGFR3, FGG, FH, FIG4, FKBP10, FKBP14, FKRP, FKTN,
FLCN, FLII, FLNA, FLNB, FLRT3, FMR1, FNBP4, FOS, FOXC1, FOXC2, FOXE1, FOXG1, FOXL2, FRAS1, FREM1, FREM2, FTO, FUCA1, FUZ, G6PC3, GAA, GABRD, GALNS, GALNT3, GATA1,
GATA4, GATA5, GATA6, GBA1, GCK, GCM2, GDF1, GDF3, GDF5, GDF6, GDNF, GHR, GJA1, GJA5, GJB2, GJB6, GK, GLA, GLB1, GLI2, GLI3, GMPPB, GNAI3, GNAQ, GNAS,
GNE, GNPAT, GNPTAB, GNPTG, GNS, GP1BA, GP1BB, GPC3, GPC4, GPC6, GRHL3, GRIP1, GSC, GTF2I, GTF2IRD1, H19, HBA1, HBA2, HBB, HCCS, HDAC4, HDAC6, HDAC8, HDAC9, HERC2,
HES7, HESX1, HEXB, HGSNAT, HIC1, HIRA, HLA-B, HLA-DPB1, HLA-DQB1, HLA-DRB1, HLCS, HMGA2, HOXA2, HOXB1, HOXD13, HPGD, HPS1, HRAS, HS6ST1, HSD17B4, HSPG2, HYAL1, HYLS1, IBA57, IDS,
IDUA, IFITM5, IFT122, IFT172, IFT27, IFT43, IFT80, IGBP1, IGF1R, IGF2, IGHM, IGLL1, IKBKG, IL10, IL11RA, IL12RB2, IL17F, IL17RA, IL17RD, IL1RAPL1, IL1RN, IL23R, IL2RA, IL2RB, IL36RN,
INPP5E, INPPL1, INS, INSR, IRF5, IRF6, IRX5, ITGA2B, ITGA6, ITGA8, ITGB2, ITGB3, ITGB4, ITK, IYD, JAG1, JAK2, JUP, KANSL1, KAT6B, KCNAB2, KCNE5, KCNJ11, KCNJ2, KCNJ8,
KCNK9, KCNQ1OT1, KCTD1, KDM5C, KDM6A, KIF11, KIF7, KIFBP, KISS1R, KIT, KL, KLHL41, KLK4, KLLN, KMT2A, KMT2D, KRAS, KRT14, KRT16, KRT17, KRT4, KRT5, KRT6A, KRT6B, KRT81,
KRT83, KRT86, LAMA3, LAMB3, LAMC2, LARGE1, LARP7, LBR, LEMD3, LETM1, LFNG, LHX3, LHX4, LIFR, LIG4, LIMK1, LIPN, LMBRD1, LMNA, LMX1B, LRP4, LRP5, LRRC8A, LTBP2, LTBP3,
LTBP4, LYST, LZTFL1, MAFB, MAGEL2, MAN1B1, MAN2B1, MAP2K1, MAP2K2, MAPK1, MASP1, MBD5, MBTPS2, MCOLN1, MCPH1, MECP2, MED12, MEF2C, MEFV, MEGF10, MEGF8, MEIS2, MEOX1, MESP2, METTL23,
MGAT2, MGP, MID1, MIPOL1, MKKS, MKS1, MLH1, MMACHC, MMP1, MMP13, MMP14, MMP2, MMP20, MOCS1, MOCS2, MOGS, MPC1, MPL, MPLKIP, MPST, MSH2, MSH6, MSX1, MSX2, MT-CO1,
MT-CO2, MT-CO3, MT-ND1, MT-ND4, MT-ND5, MT-ND6, MT-TF, MT-TH, MT-TL1, MT-TQ, MT-TS1, MT-TS2, MT-TW, MTM1, MUSK, MVK, MYBPC1, MYCN, MYD88, MYH3, MYH7, MYH8, MYO7A, NAA10, NAGA,
NALCN, NBAS, NBN, NCF1, NCF2, NCF4, NDN, NDP, NEB, NECTIN1, NECTIN4, NEK1, NELFA, NEU1, NEXMIF, NF1, NFIX, NFKBIA, NHP2, NHS, NIPAL4, NIPBL, NKX2-1, NKX2-5, NLRP1,
NLRP12, NLRP3, NOD2, NOG, NOP10, NOP56, NOTCH2, NOTCH3, NPHP1, NRAS, NRXN1, NSD1, NSD2, NSDHL, NSMF, NSUN2, NTRK1, OBSL1, OCA2, OCLN, OCRL, ODAPH, OFD1, OGDH, OPHN1,
OPTN, ORAI1, ORC1, ORC4, ORC6, OTX2, PAFAH1B1, PAK3, PALB2, PAX1, PAX3, PAX6, PAX8, PAX9, PCDH15, PCNT, PCYT1A, PDE4D, PDE6D, PDE8B, PDGFRB, PDHA1, PDHX, PDZD7, PEPD,
PEX1, PEX10, PEX11B, PEX12, PEX13, PEX14, PEX16, PEX19, PEX2, PEX26, PEX3, PEX5, PEX6, PEX7, PGAP3, PGM1, PGM3, PHEX, PHF6, PHF8, PHGDH, PHOX2B, PIEZO2, PIGA, PIGL,
PIGN, PIGO, PIGT, PIGV, PIK3CA, PIK3R1, PIK3R2, PITX2, PKP1, PLCB4, PLEC, PLG, PLOD1, PLOD3, PMM2, POC1A, POF1B, POLD1, POLR1C, POLR1D, POLR3A, POLR3B, POMGNT1, POMGNT2, POMK,
POMT1, POMT2, PORCN, POU1F1, PPIB, PQBP1, PRDM16, PRDM5, PRKAR1A, PROK2, PROKR2, PROP1, PRPS1, PRRX1, PRTN3, PSAT1, PSMB8, PTCH1, PTCH2, PTDSS1, PTEN, PTH1R, PTHLH, PTPN11, PTPN14,
PTPN2, PTPN22, PTPRF, PUF60, PUS1, PYCR1, RAB18, RAB23, RAB3GAP1, RAB3GAP2, RAB40AL, RAD21, RAD51C, RAF1, RAI1, RAPSN, RARS2, RB1, RBBP8, RBM10, RBM28, RBM8A, RECQL4, RET, RFC2,
RHBDF2, RIN2, RIPK4, RIT1, RMND1, RMRP, RNF135, RNU4ATAC, ROGDI, ROR2, RPGRIP1, RPGRIP1L, RPL11, RPL15, RPL26, RPL35A, RPL5, RPS10, RPS17, RPS19, RPS24, RPS26, RPS29, RPS6KA3, RPS7,
RTEL1, RUNX2, RXYLT1, RYR1, SACK1H, SALL1, SAMD9, SAT1, SATB2, SBDS, SC5D, SCARB2, SCARF2, SCN4A, SCN9A, SDHB, SDHC, SDHD, SEC23A, SELENON, SEMA3A, SEMA3E, SEMA5A, SEPTIN9, SERPINH1,
SETBP1, SETD5, SF3B4, SH2B1, SH3BP2, SH3PXD2B, SH3TC2, SHANK3, SHH, SHOC2, SHOX, SIM1, SIX1, SIX3, SIX5, SIX6, SKI, SKIC3, SLC12A6, SLC16A2, SLC17A5, SLC24A4, SLC25A19, SLC26A2, SLC26A4,
SLC29A3, SLC2A10, SLC35A2, SLC35C1, SLC35D1, SLC37A4, SLC39A13, SLC39A4, SLC46A1, SLC52A2, SLC52A3, SLC5A5, SLC6A19, SLC6A8, SLC9A6, SLCO5A1, SLURP1, SLX4, SMAD3, SMAD4, SMARCA2, SMARCA4, SMARCAL1, SMARCB1, SMARCE1,
SMC1A, SMC3, SMN1, SMOC1, SMOC2, SMS, SNAI2, SNAP29, SNIP1, SNRPN, SNX10, SNX3, SOBP, SOS1, SOST, SOX10, SOX11, SOX18, SOX2, SOX3, SOX9, SP7, SPART, SPECC1L, SPEG,
SPRED1, SPRY4, SRCAP, SRD5A3, STAC3, STAMBP, STAT1, STAT3, STAT4, STK11, STRADA, SUFU, SULF1, SUMF1, SUMO1, SUOX, TACR3, TBC1D20, TBC1D24, TBCE, TBL2, TBX1, TBX15, TBX2, TBX22,
TBX3, TBX4, TBX6, TCF3, TCF4, TCIRG1, TCN2, TCOF1, TCTN1, TCTN2, TCTN3, TECPR2, TEK, TERC, TERT, TET2, TFAP2A, TFAP2B, TG, TGFA, TGFB1, TGFB2, TGFB3, TGFBR1, TGFBR2,
TGIF1, TGM1, THOC6, THRA, THRB, TINF2, TLR4, TMCO1, TMEM165, TMEM216, TMEM231, TMEM237, TMEM67, TMEM70, TNFRSF11A, TNFRSF11B, TNFRSF1A, TNFSF11, TNNI2, TNNT3, TNXB, TP63, TPM2, TPM3, TPO,
TRAF3IP2, TRAF6, TRAPPC9, TRHR, TRIM32, TRIM37, TRIP11, TRPS1, TRPV3, TRPV4, TSC1, TSC2, TSHB, TSHR, TSPYL1, TTC8, TUBB2B, TWIST1, TWIST2, TYK2, UBA1, UBB, UBE2A, UBE3A, UBE3B,
UBR1, UFD1, UPF3B, UROS, USB1, USH1C, USH1G, USH2A, VANGL1, VAX1, VDR, VIPAS39, VPS13A, VPS13B, VPS33B, VSX1, VTI1A, WAS, WASHC5, WDPCP, WDR11, WDR19, WDR35, WDR72, WHRN,
WIPF1, WNK1, WNT10A, WNT3, WNT5A, WNT7A, WRAP53, WRN, WT1, XYLT1, YAP1, YARS2, YWHAE, ZBTB16, ZBTB18, ZBTB20, ZBTB24, ZC4H2, ZDHHC15, ZDHHC9, ZEB2, ZFPM2, ZIC2, ZMPSTE24, ZNF469,
ZSWIM6

Link: http://compbio.charite.de/hpoweb/showterm?id=HP:0000153
